Joubert Syndrome 28
Rattus norvegicus, Rat Genome Database disease ontology annotations

A Joubert syndrome that has material basis in homozygous or compound heterozygous mutation in the MKS1 gene on chromosome 17q23.

Identifier: DOID:0110997
Synonyms: JBTS28
Parent terms: is a Joubert syndrome; is a intellectual disability
Evidence codes: ISO sequence orthology

Genes annotated directly (1):
- Mks1 (MKS transition zone complex subunit 1): ISO from OMIM; ISO from ClinVar PMID:16415886
